negative regulation of execution phase of apoptosis (GO:1900118)
Mus musculus, miEAA, GO Annotations indirect mature

microRNAs (13):
mmu-miR-15a-5p, mmu-miR-1958, mmu-miR-297b-3p, mmu-miR-323-3p, mmu-miR-376c-3p, mmu-miR-466a-3p, mmu-miR-466d-3p, mmu-miR-466e-3p, mmu-miR-466n-3p, mmu-miR-467f, mmu-miR-467g, mmu-miR-669f-3p, mmu-miR-669m-3p
